Copper accumulation in liver
Homo sapiens, Human Phenotype Ontology gene annotations

An anomalous build up of copper (Cu) in the liver.

Identifier: HP:0025321
Synonyms: Liver copper accumulation
Parent terms: is a Abnormal liver metabolite concentration

Genes with this phenotype in their diseases (5):
- SLC51B (SLC51 subunit beta): bile acid malabsorption, primary, 2 (OMIM:619481, 1/1)
- FARS2 (phenylalanyl-tRNA synthetase 2, mitochondrial): combined oxidative phosphorylation defect type 14 (OMIM:614946, 1/1)
- VMA22 (vacuolar ATPase assembly factor VMA22): CCDC115-CDG (OMIM:616828)
- VMA12 (vacuolar ATPase assembly factor VMA12): TMEM199-CDG (OMIM:616829, 3/3)
- SLC30A10 (solute carrier family 30 member 10): Cirrhosis-dystonia-polycythemia-hypermanganesemia syndrome (ORPHA:309854, occasional)
